Organism: Homo sapiens
Source: DSigDB
Evidence: PubChem bioassay activity

Targets (3):
- CYP2C9 (cytochrome P450 family 2 subfamily C member 9): Potency 1.9953 uM
- CYP3A4 (cytochrome P450 family 3 subfamily A member 4): Potency 0.7943 uM
- HTR6 (5-hydroxytryptamine receptor 6)

Compound: Ro 04-6790
